BL6869 (CEP192)
Homo sapiens, Harmonizome dataset NURSA Protein Complexes

Set type: protein complex
Association: protein-protein complex associations by identification of protein in complex recovered using IP-MS
Measurement: protein complex by immuno-precipitation followed by mass spectrometry

Genes (94):
- CBR1 (carbonyl reductase 1)
- NAT10 (N-acetyltransferase 10)
- CEP170 (centrosomal protein 170)
- EXOSC4 (exosome component 4)
- MKI67 (marker of proliferation Ki-67)
- DCD (dermcidin)
- H2BC13 (H2B clustered histone 13)
- DNM2 (dynamin 2)
- BAG2 (BAG cochaperone 2)
- XRCC5 (X-ray repair cross complementing 5)
- RPLP2 (ribosomal protein lateral stalk subunit P2)
- RPS13 (ribosomal protein S13)
- SCP2 (sterol carrier protein 2)
- SLC25A5 (solute carrier family 25 member 5)
- KCTD15 (potassium channel tetramerization domain containing 15)
- AHNAK (AHNAK nucleoprotein)
- LMNA (lamin A/C)
- HSPA8 (heat shock protein family A (Hsp70) member 8)
- HSPA1L (heat shock protein family A (Hsp70) member 1 like)
- FNBP1L (formin binding protein 1 like)
- RPL7 (ribosomal protein L7)
- PRMT3 (protein arginine methyltransferase 3)
- GOT2 (glutamic-oxaloacetic transaminase 2)
- DDX5 (DEAD-box helicase 5)
- MYL6 (myosin light chain 6)
- HSPD1 (heat shock protein family D (Hsp60) member 1)
- OSBPL9 (oxysterol binding protein like 9)
- FHL3 (four and a half LIM domains 3)
- DSP (desmoplakin)
- ATP5F1A (ATP synthase F1 subunit alpha)
- SHROOM3 (shroom family member 3)
- H2AC12 (H2A clustered histone 12)
- TUBB (tubulin beta class I)
- RPL13 (ribosomal protein L13)
- PRKDC (protein kinase, DNA-activated, catalytic subunit)
- NUMA1 (nuclear mitotic apparatus protein 1)
- DDX21 (DExD-box helicase 21)
- SNU13 (small nuclear ribonucleoprotein 13)
- TUBA1C (tubulin alpha 1c)
- GTF2I (general transcription factor IIi)
- RPS14 (ribosomal protein S14)
- TUBB4B (tubulin beta 4B class IVb)
- CPS1 (carbamoyl-phosphate synthase 1)
- NPM1 (nucleophosmin 1)
- CTNNA1 (catenin alpha 1)
- SMN2 (survival of motor neuron 2, centromeric)
- ERH (ERH mRNA splicing and mitosis factor)
- DOCK9 (dedicator of cytokinesis 9)
- GEMIN5 (gem nuclear organelle associated protein 5)
- CEP192 (centrosomal protein 192)
- INTS7 (integrator complex subunit 7)
- HSPA5 (heat shock protein family A (Hsp70) member 5)
- RPS8 (ribosomal protein S8)
- HDAC1 (histone deacetylase 1)
- EXOSC2 (exosome component 2)
- MDH2 (malate dehydrogenase 2)
- CYP2W1 (cytochrome P450 family 2 subfamily W member 1)
- ATP5F1B (ATP synthase F1 subunit beta)
- FOXP4 (forkhead box P4)
- NUCLEOLIN (nucleolin multifunctional protein)
- RPS2 (ribosomal protein S2)
- H4C1 (H4 clustered histone 1)
- CCAR2 (cell cycle and apoptosis regulator 2)
- NOLC1 (nucleolar and coiled-body phosphoprotein 1)
- OTC (ornithine transcarbamylase)
- EXOSC10 (exosome component 10)
- HNRNPK (heterogeneous nuclear ribonucleoprotein K)
- MOCOS (molybdenum cofactor sulfurase)
- HSPB1 (heat shock protein family B (small) member 1)
- PRPF19 (pre-mRNA processing factor 19)
- HNRNPU (heterogeneous nuclear ribonucleoprotein U)
- ALDH2 (aldehyde dehydrogenase 2 family member)
- INTS6 (integrator complex subunit 6)
- RFC2 (replication factor C subunit 2)
- EIF4B (eukaryotic translation initiation factor 4B)
- NFYA (nuclear transcription factor Y subunit alpha)
- TOP2A (DNA topoisomerase II alpha)
- EXOSC3 (exosome component 3)
- UBQLN1 (ubiquilin 1)
- ACTB (actin beta)
- RPL31 (ribosomal protein L31)
- HSPA1A (heat shock protein family A (Hsp70) member 1A)
- GLUD1 (glutamate dehydrogenase 1)
- RPL11 (ribosomal protein L11)
- C4A (complement C4A (Chido/Rodgers blood group))
- DKC1 (dyskerin pseudouridine synthase 1)
- PDCD2L (programmed cell death 2 like)
- DIDO1 (death inducer-obliterator 1)
- PCBP1 (poly(rC) binding protein 1)
- MYL12B (myosin light chain 12B)
- RPS3A (ribosomal protein S3A)
- TMPO (thymopoietin)
- XRCC6 (X-ray repair cross complementing 6)
- INTS1 (integrator complex subunit 1)
